GO term: cysteine-type endopeptidase regulator activity involved in apoptotic process
Species: Sus scrofa
Database: Gene Ontology annotations
Description: Binds to and modulates the activity of a cysteine-type endopeptidase involved in the apoptotic process.
Identifier: GO:0043028
Parent terms: is a enzyme regulator activity
Child terms with annotated genes: cysteine-type endopeptidase activator activity involved in apoptotic process (2); cysteine-type endopeptidase inhibitor activity involved in apoptotic process (11)
Aspect: molecular function
Evidence codes: ISS sequence or structural similarity

Genes annotated directly (1):
- FOXL2 (forkhead box L2): enables, ISS

Further genes annotated to more specific terms (13):
- A0A287A923
- A0A287BH83
- BIRC2 (baculoviral IAP repeat containing 2)
- BIRC5 (baculoviral IAP repeat containing 5)
- CTSH (cathepsin H)
- GAS6 (growth arrest specific 6)
- LOC100622590 (putative inhibitor of apoptosis)
- NKX3-1 (NK3 homeobox 1)
- PRDX5 (peroxiredoxin 5)
- SERPINB9 (serpin family B member 9)
- TNFAIP8 (TNF alpha induced protein 8)
- VIL1 (villin 1)
- XIAP (X-linked inhibitor of apoptosis)
